Organism: Caenorhabditis elegans
Source: Alliance of Genome Resources curated wild-type expression
Further genes annotated only to more specific terms: 596

Genes expressed here (325):
- aakg-4: (Nematoda Life Stage, in situ reporter) PMID:24516399
- abf-1: (Nematoda Life Stage, in situ reporter) PMID:17526726
- abts-1: (Nematoda Life Stage, in situ reporter) PMID:15338614
- adt-1: (Nematoda Life Stage, in situ reporter) PMID:11796737
- aex-1: (Nematoda Life Stage, in situ reporter) PMID:11804572
- age-1: (Nematoda Life Stage, in situ reporter) PMID:22701676; (Nematoda Life Stage, in situ reporter) PMID:15338614
- agr-1: (Nematoda Life Stage, in situ reporter) PMID:15338614
- ant-1.4: (Nematoda Life Stage, in situ reporter) PMID:15338614
- apl-1: (Nematoda Life Stage, in situ reporter) PMID:20862215
- ari-1.1: (Nematoda Life Stage, in situ reporter) PMID:16457801
- arl-13 (ADP-ribosylation factor-like protein 13B): (Nematoda Life Stage, in situ reporter) PMID:15314642; (Nematoda Life Stage, in situ reporter) PMID:20530210; 3 more
- arl-6: (Nematoda Life Stage, in situ reporter) PMID:15314642
- arr-1: (Nematoda Life Stage, immunohistochemistry) PMID:15878875
- asic-2: (Nematoda Life Stage, in situ reporter) PMID:22683808
- avr-14: (Nematoda Life Stage, in situ reporter) PMID:21818319
- bbs-1: (Nematoda Life Stage, in situ reporter) PMID:22683808; (Nematoda Life Stage, in situ reporter) PMID:14520415; 1 more
- bbs-2: (Nematoda Life Stage, in situ reporter) PMID:14520415; (Nematoda Life Stage, in situ reporter) PMID:15338614; 1 more
- bbs-5: (Nematoda Life Stage, in situ reporter) PMID:15137946; (Nematoda Life Stage, in situ reporter) PMID:22683808; 1 more
- bbs-8: (Nematoda Life Stage, in situ reporter) PMID:22683808; (Nematoda Life Stage, in situ reporter) PMID:15338614; 1 more
- blmp-1: (Nematoda Life Stage, in situ reporter) PMID:17244357
- bltp-2: (Nematoda Life Stage, in situ reporter) PMID:15338614
- bpnt-1: (Nematoda Life Stage, in situ reporter) PMID:15338614
- C05C8.1 (ATP synthase subunit s, mitochondrial): (Nematoda Life Stage, in situ reporter) PMID:15338614
- C16C10.1: (Nematoda Life Stage, in situ reporter) PMID:15338614
- C23G10.10: (Nematoda Life Stage, in situ reporter) PMID:15338614
- C41D11.3: (Nematoda Life Stage, in situ reporter) PMID:24098140
- casy-1: (Nematoda Life Stage, in situ reporter) PMID:29529030
- catp-5: (Nematoda Life Stage, in situ reporter) PMID:29547664
- catp-7: (Nematoda Life Stage, expression assay) PMID:29547664
- cbp-1: (Nematoda Life Stage, in situ reporter) PMID:15338614
- ccep-290 (uncharacterized protein): (Nematoda Life Stage, in situ reporter) PMID:26982032
- ccpp-1: (Nematoda Life Stage, in situ reporter) PMID:21982591
- cdkl-1: (Nematoda Life Stage, in situ reporter) PMID:29420175
- ced-12: (Nematoda Life Stage, in situ reporter) PMID:15338614
- ceh-23: (Nematoda Life Stage, in situ reporter) PMID:15539493
- ceh-31: (Nematoda Life Stage, in situ reporter) PMID:15338614
- ceh-44: (Nematoda Life Stage, in situ reporter) PMID:15338614
- ceh-57: (Nematoda Life Stage, in situ reporter) PMID:15338614
- ceh-60: (Nematoda Life Stage, in situ reporter) PMID:17244357
- che-11: (Nematoda Life Stage, in situ reporter) PMID:22683808; (Nematoda Life Stage, in situ reporter) PMID:15790967
- che-12: (Nematoda Life Stage, expression assay) PMID:26378256; (Nematoda Life Stage, in situ reporter) PMID:18245347
- che-13: (Nematoda Life Stage, in situ reporter) PMID:22683808; (Nematoda Life Stage, in situ reporter) PMID:12651157
- che-2: (Nematoda Life Stage, in situ reporter) PMID:10518500; (Nematoda Life Stage, in situ reporter) PMID:22683808
- cht-5: (larva Ce, in situ reporter) PMID:12387846; (newly molted young adult hermaphrodite Ce, in situ reporter) PMID:12387846
- ckr-1: (Nematoda Life Stage, in situ reporter) PMID:34766905
- clec-4: (adult Ce, in situ reporter) PMID:33793670; (larva Ce, in situ reporter) PMID:33793670
- cng-1: (Nematoda Life Stage, in situ reporter) PMID:15750353
- cng-3: (Nematoda Life Stage, in situ reporter) PMID:28279024
- cri-1: (Nematoda Life Stage, in situ reporter) PMID:24098140
- csb-1: (Nematoda Life Stage, RNA in situ) PMID:12095617
- cysl-1: (Nematoda Life Stage, in situ reporter) PMID:22405203
- daf-1 (Cell surface receptor daf-1): (Nematoda Life Stage, in situ reporter) PMID:10887089; (Nematoda Life Stage, in situ reporter) PMID:30266591
- daf-2 (Insulin-like receptor subunit beta;Protein kinase domain-containing protein;receptor protein-tyrosine kinase): (Nematoda Life Stage, in situ reporter) PMID:24727120
- daf-28: (Nematoda Life Stage, in situ reporter) PMID:17289575
- daf-41: (Nematoda Life Stage, in situ reporter) PMID:25830239
- dcar-1: (Nematoda Life Stage, in situ reporter) PMID:22090488
- ddn-2 (Protein sleepless): (Nematoda Life Stage, in situ reporter) PMID:29301909
- dgtr-1: (Nematoda Life Stage, in situ reporter) PMID:15338614; (Nematoda Life Stage, in situ reporter) PMID:21611156
- dmd-5: (Nematoda Life Stage, in situ reporter) PMID:15338614
- dmd-8: (Nematoda Life Stage, in situ reporter) PMID:11997343
- dmd-9: (Nematoda Life Stage, in situ reporter) PMID:17244357
- dsc-1: (Nematoda Life Stage, in situ reporter) PMID:17244357
- dve-1: (Nematoda Life Stage, in situ reporter) PMID:17244357
- dyf-1: (Nematoda Life Stage, in situ reporter) PMID:15916950
- dyf-11: (Nematoda Life Stage, in situ reporter) PMID:17187676; (Nematoda Life Stage, in situ reporter) PMID:18369462; 4 more
- dyf-13: (Nematoda Life Stage, in situ reporter) PMID:15916950; (Nematoda Life Stage, in situ reporter) PMID:22683808
- dyf-18: (Nematoda Life Stage, in situ reporter) PMID:15916950; (Nematoda Life Stage, in situ reporter) PMID:29655266
- dyf-2: (Nematoda Life Stage, in situ reporter) PMID:15338614; (Nematoda Life Stage, in situ reporter) PMID:22683808
- dyf-3: (Nematoda Life Stage, in situ reporter) PMID:22683808
- dyf-5: (Nematoda Life Stage, expression assay) PMID:29655266; (Nematoda Life Stage, in situ reporter) PMID:17187676; 3 more
- dyf-6: (Nematoda Life Stage, in situ reporter) PMID:16648645
- dylt-2: (Nematoda Life Stage, in situ reporter) PMID:15338614; (Nematoda Life Stage, in situ reporter) PMID:15790967; 1 more
- ech-1.2: (Nematoda Life Stage, in situ reporter) PMID:15338614
- egl-13: (Nematoda Life Stage, in situ reporter) PMID:17244357
- egl-4: (Nematoda Life Stage, in situ reporter) PMID:12495624
- elo-5 (Long chain fatty acid elongase 5): (Nematoda Life Stage, in situ reporter) PMID:15340492
- elo-6: (Nematoda Life Stage, in situ reporter) PMID:15340492
- endu-2: (Nematoda Life Stage, immunohistochemistry) PMID:30104389
- epg-6: (Nematoda Life Stage, in situ reporter) PMID:15338614
- ets-5 (ETS domain-containing protein;ETS domain-containing transcription factor ets-5): (Nematoda Life Stage, in situ reporter) PMID:17244357
- F08B12.10: (Nematoda Life Stage, in situ reporter) PMID:24098140
- F10E9.1: (Nematoda Life Stage, in situ reporter) PMID:21740898
- F41E7.9: (Nematoda Life Stage, in situ reporter) PMID:15338614; (Nematoda Life Stage, in situ reporter) PMID:17187676
- F47G4.5: (Nematoda Life Stage, in situ reporter) PMID:26714646
- F55A4.3: (Nematoda Life Stage, in situ reporter) PMID:21740898
- F55G11.7: (Nematoda Life Stage, in situ reporter) PMID:17526726
- F56A8.3: (Nematoda Life Stage, in situ reporter) PMID:24098140
- F59G1.4 (LisH domain-containing protein;VQ domain-containing protein): (Nematoda Life Stage, in situ reporter) PMID:17174523
- fcho-1: (Nematoda Life Stage, in situ reporter) PMID:24098140
- frh-1: (Nematoda Life Stage, in situ reporter) PMID:16293572
- frm-8: (Nematoda Life Stage, in situ reporter) PMID:15338614
- gasr-8: (Nematoda Life Stage, in situ reporter) PMID:22683808
- gcy-5: (Nematoda Life Stage, in situ reporter) PMID:15338614
- glod-4 (Glyoxalase 1): (Nematoda Life Stage, in situ reporter) PMID:15338614
- gpa-10: (Nematoda Life Stage, in situ reporter) PMID:15338614
- gpa-13: (Nematoda Life Stage, immunohistochemistry) PMID:15342507
- gpc-1: (Nematoda Life Stage, in situ reporter) PMID:15338614
- gpx-6: (Nematoda Life Stage, in situ reporter) PMID:15338614
- gst-10: (Nematoda Life Stage, in situ reporter) PMID:15338614
- gst-38: (Nematoda Life Stage, in situ reporter) PMID:15338614
- hmg-6: (Nematoda Life Stage, in situ reporter) PMID:17244357
- hrg-7: (Nematoda Life Stage, in situ reporter) PMID:28581477
- hsf-1: (Nematoda Life Stage, expression assay) PMID:33392968
- hyls-1: (Nematoda Life Stage, immunohistochemistry) PMID:19656802
- ifa-1: (Nematoda Life Stage, in situ reporter) PMID:11427699
- ifb-1: (Nematoda Life Stage, in situ reporter) PMID:14529618; (Nematoda Life Stage, in situ reporter) PMID:11427699
- ift-139: (Nematoda Life Stage, in situ reporter) PMID:30293716; (Nematoda Life Stage, in situ reporter) PMID:27515926; 1 more
- ift-20: (Nematoda Life Stage, in situ reporter) PMID:15338614; (Nematoda Life Stage, in situ reporter) PMID:22683808
- ift-81: (Nematoda Life Stage, in situ reporter) PMID:17187676
- ifta-1 (Anaphase-promoting complex subunit 4-like WD40 domain-containing protein): (Nematoda Life Stage, in situ reporter) PMID:15916950; (Nematoda Life Stage, in situ reporter) PMID:17021254
- ifta-2: (Nematoda Life Stage, in situ reporter) PMID:16968739
- ins-1: (Nematoda Life Stage, in situ reporter) PMID:11274053
- ins-17: (Nematoda Life Stage, in situ reporter) PMID:23132577
- ins-18: (Nematoda Life Stage, in situ reporter) PMID:11274053
- ins-21: (Nematoda Life Stage, in situ reporter) PMID:11274053
- ins-22: (Nematoda Life Stage, in situ reporter) PMID:11274053
- ins-23: (Nematoda Life Stage, in situ reporter) PMID:11274053
- ins-3: (Nematoda Life Stage, in situ reporter) PMID:11274053
- ins-4: (Nematoda Life Stage, in situ reporter) PMID:11274053
- ins-5: (Nematoda Life Stage, in situ reporter) PMID:11274053
- ins-6: (Nematoda Life Stage, in situ reporter) PMID:11274053
- ins-7 (Insulin-like peptide 7;putative insulin-like peptide beta-type 4): (Nematoda Life Stage, in situ reporter) PMID:11274053
- ins-9: (Nematoda Life Stage, in situ reporter) PMID:11274053
- jamp-1: (Nematoda Life Stage, in situ reporter) PMID:24098140
- K04F10.2: (Nematoda Life Stage, in situ reporter) PMID:15338614
- K08C7.4: (Nematoda Life Stage, in situ reporter) PMID:11997343
- K12H6.12: (Nematoda Life Stage, in situ reporter) PMID:17244357
- kap-1: (Nematoda Life Stage, in situ reporter) PMID:15338614; (Nematoda Life Stage, in situ reporter) PMID:10545497; 1 more
- klp-11: (Nematoda Life Stage, immunohistochemistry) PMID:9950681
- klp-13 (Kinesin-like protein): (Nematoda Life Stage, in situ reporter) PMID:15338614
- klp-20: (L1 larva Ce, expression assay) PMID:36893881; (Nematoda Life Stage, in situ reporter) PMID:15338614
- let-92: (Nematoda Life Stage, in situ reporter) PMID:15338614
- lev-10: (Nematoda Life Stage, in situ reporter) PMID:35585325
- lim-6: (Nematoda Life Stage, in situ reporter) PMID:17244357
- lin-48: (Nematoda Life Stage, in situ reporter) PMID:17244357
- lpr-6: (Nematoda Life Stage, in situ reporter) PMID:15987632
- lys-1: (Nematoda Life Stage, in situ reporter) PMID:17526726
- mapk-15: (Nematoda Life Stage, in situ reporter) PMID:29021280
- mdt-15: (Nematoda Life Stage, in situ reporter) PMID:15338614
- mir-34: (Nematoda Life Stage, in situ reporter) PMID:27905558
- mir-82 (miscRNA): (all stages Ce, in situ reporter) PMID:20226079
- mks-1: (Nematoda Life Stage, in situ reporter) PMID:22683808; (Nematoda Life Stage, in situ reporter) PMID:15790967
- mks-3: (Nematoda Life Stage, in situ reporter) PMID:20150540; (Nematoda Life Stage, in situ reporter) PMID:22683808; 1 more
- mks-6: (Nematoda Life Stage, in situ reporter) PMID:15916950
- mksr-1: (Nematoda Life Stage, in situ reporter) PMID:22683808
- mksr-2: (Nematoda Life Stage, in situ reporter) PMID:15916950; (Nematoda Life Stage, in situ reporter) PMID:22683808
- mrp-6 (Multidrug resistance-associated protein lethal(2)03659): (Nematoda Life Stage, in situ reporter) PMID:15338614
- mstr-1: (Nematoda Life Stage, in situ reporter) PMID:15338614
- mua-3: (Nematoda Life Stage, immunohistochemistry) PMID:11470828
- mvb-12: (Nematoda Life Stage, in situ reporter) PMID:24098140
- nas-13: (Nematoda Life Stage, in situ reporter) PMID:20109220
- nck-1: (Nematoda Life Stage, in situ reporter) PMID:21443870
- ncx-7: (Nematoda Life Stage, in situ reporter) PMID:23893482
- nefr-1: (Nematoda Life Stage, in situ reporter) PMID:31622527
- nekl-1: (Nematoda Life Stage, in situ reporter) PMID:26908619
- nekl-4: (Nematoda Life Stage, expression assay) PMID:33064774; (Nematoda Life Stage, in situ reporter) PMID:33064774
- nex-4: (Nematoda Life Stage, in situ reporter) PMID:15338614
- nhr-178: (Nematoda Life Stage, in situ reporter) PMID:17244357
- nhr-194: (Nematoda Life Stage, in situ reporter) PMID:22683808
- nhr-20: (Nematoda Life Stage, in situ reporter) PMID:15338614
- nhr-219: (Nematoda Life Stage, in situ reporter) PMID:22683808
- nhr-22: (Nematoda Life Stage, in situ reporter) PMID:15338614
- nhr-258: (Nematoda Life Stage, in situ reporter) PMID:17244357; (Nematoda Life Stage, in situ reporter) PMID:22683808
- nhr-271: (Nematoda Life Stage, in situ reporter) PMID:17244357
- nhr-4: (Nematoda Life Stage, in situ reporter) PMID:22683808; (Nematoda Life Stage, in situ reporter) PMID:15338614
- nhr-44 (Nuclear hormone receptor family member nhr-44): (Nematoda Life Stage, in situ reporter) PMID:22683808
- nhr-57: (Nematoda Life Stage, in situ reporter) PMID:17244357
- nhr-90 (Nuclear hormone receptor family member nhr-90): (Nematoda Life Stage, in situ reporter) PMID:17244357
- nhx-8: (Nematoda Life Stage, in situ reporter) PMID:15338614
- nmgp-1: (adult hermaphrodite Ce, in situ reporter) PMID:34816431
- nphp-1: (Nematoda Life Stage, in situ reporter) PMID:15659564; (Nematoda Life Stage, in situ reporter) PMID:22683808; 1 more
- nphp-2: (Nematoda Life Stage, in situ reporter) PMID:25501555; (Nematoda Life Stage, in situ reporter) PMID:22393243; 1 more
- nphp-4: (Nematoda Life Stage, in situ reporter) PMID:15659564; (Nematoda Life Stage, in situ reporter) PMID:22683808; 1 more
- npr-10: (Nematoda Life Stage, in situ reporter) PMID:34465863
- nubp-1: (Nematoda Life Stage, in situ reporter) PMID:23807208
- nud-1: (Nematoda Life Stage, in situ reporter) PMID:11685578; (Nematoda Life Stage, in situ reporter) PMID:22683808
- oac-59: (Nematoda Life Stage, in situ reporter) PMID:21740898
- odr-4: (Nematoda Life Stage, in situ reporter) PMID:22683808
- odr-8: (Nematoda Life Stage, in situ reporter) PMID:15338614
- osm-1: (Nematoda Life Stage, in situ reporter) PMID:22683808; (Nematoda Life Stage, in situ reporter) PMID:15338614; 1 more
- osm-10: (Nematoda Life Stage, in situ reporter) PMID:15338614
- osm-12: (Nematoda Life Stage, in situ reporter) PMID:22683808; (Nematoda Life Stage, in situ reporter) PMID:14520415
- osm-3: (Nematoda Life Stage, immunohistochemistry) PMID:9950681
- osm-5: (Nematoda Life Stage, immunohistochemistry) PMID:11290289; (Nematoda Life Stage, in situ reporter) PMID:22683808; 1 more
- osm-6: (Nematoda Life Stage, in situ reporter) PMID:10545497; (Nematoda Life Stage, in situ reporter) PMID:22683808; 1 more
- osta-1 (Organic solute transporter alpha-like protein 1): (Nematoda Life Stage, in situ reporter) PMID:23482491
- pad-2: (Nematoda Life Stage, in situ reporter) PMID:15338614
- pap-1 (Poly(A) polymerase): (Nematoda Life Stage, in situ reporter) PMID:15338614
- paqr-2: (Nematoda Life Stage, in situ reporter) PMID:21712952
- pes-1: (Nematoda Life Stage, in situ reporter) PMID:22683808
- pgp-13: (Nematoda Life Stage, in situ reporter) PMID:15522294; (Nematoda Life Stage, in situ reporter) PMID:17194779
- pgp-6: (Nematoda Life Stage, in situ reporter) PMID:15522294
- pgph-2: (Nematoda Life Stage, in situ reporter) PMID:15338614
- phaf-1: (L2 larva Ce, in situ reporter) PMID:38869949; (adult Ce, in situ reporter) PMID:38869949; 2 more
- pmk-3: (Nematoda Life Stage, in situ reporter) PMID:26657059
- prps-1: (Nematoda Life Stage, in situ reporter) PMID:15338614
- ptb-1: (Nematoda Life Stage, in situ reporter) PMID:27198602
- ptp-3: (Nematoda Life Stage, in situ reporter) PMID:30117807
- R02F2.1: (Nematoda Life Stage, in situ reporter) PMID:15338614
- R05G6.1: (Nematoda Life Stage, in situ reporter) PMID:15338614
- R10F2.5: (Nematoda Life Stage, in situ reporter) PMID:15338614
- R144.10: (Nematoda Life Stage, in situ reporter) PMID:15338614
- rabs-5: (Nematoda Life Stage, in situ reporter) PMID:29572244
- rbg-3: (Nematoda Life Stage, in situ reporter) PMID:16054097
- rege-1: (Nematoda Life Stage, in situ reporter) PMID:15338614
- rer-1: (Nematoda Life Stage, in situ reporter) PMID:15338614
- rga-6: (Nematoda Life Stage, in situ reporter) PMID:15338614
- rhgf-1: (Nematoda Life Stage, in situ reporter) PMID:14657363
- ric-8: (Nematoda Life Stage, in situ reporter) PMID:17187676; (Nematoda Life Stage, in situ reporter) PMID:15338614
- rpl-12: (Nematoda Life Stage, in situ reporter) PMID:15338614
- sbp-1 (Processed sterol regulatory element binding protein sbp-1): (Nematoda Life Stage, in situ reporter) PMID:15340492
- scd-2: (Nematoda Life Stage, in situ reporter) PMID:15338614
- scm-1 (Secretory carrier-associated membrane protein): (Nematoda Life Stage, in situ reporter) PMID:16698939
- ser-1: (Nematoda Life Stage, in situ reporter) PMID:15654117
- set-4: (Nematoda Life Stage, in situ reporter) PMID:28209779
- sid-3: (Nematoda Life Stage, in situ reporter) PMID:24098140
- slc-5A12: (Nematoda Life Stage, in situ reporter) PMID:15338614
- snai-1 (C2H2-type domain-containing protein): (Nematoda Life Stage, in situ reporter) PMID:24098140
- snap-1: (Nematoda Life Stage, in situ reporter) PMID:15338614
- snf-5: (Nematoda Life Stage, in situ reporter) PMID:23580723
- sox-2: (Nematoda Life Stage, in situ reporter) PMID:15338614
- spat-3: (Nematoda Life Stage, in situ reporter) PMID:15338614
- spg-20: (Nematoda Life Stage, in situ reporter) PMID:15338614
- sra-13: (Nematoda Life Stage, in situ reporter) PMID:15338614
- sra-14: (Nematoda Life Stage, in situ reporter) PMID:15338614
- sra-17: (Nematoda Life Stage, in situ reporter) PMID:15338614
- sra-22: (Nematoda Life Stage, in situ reporter) PMID:15338614
- sra-25: (Nematoda Life Stage, in situ reporter) PMID:15338614
- sra-29: (Nematoda Life Stage, in situ reporter) PMID:15338614
- sra-39: (Nematoda Life Stage, in situ reporter) PMID:15338614
- srab-11: (Nematoda Life Stage, in situ reporter) PMID:15338614
- srab-12: (Nematoda Life Stage, in situ reporter) PMID:15338614
- srab-14: (Nematoda Life Stage, in situ reporter) PMID:15338614
- srab-16: (Nematoda Life Stage, in situ reporter) PMID:15338614
- srab-24: (Nematoda Life Stage, in situ reporter) PMID:15338614
- srab-4: (Nematoda Life Stage, in situ reporter) PMID:15338614
- srab-5: (Nematoda Life Stage, in situ reporter) PMID:15338614
- srab-6: (Nematoda Life Stage, in situ reporter) PMID:15338614
- srab-8: (Nematoda Life Stage, in situ reporter) PMID:15338614
- srab-9: (Nematoda Life Stage, in situ reporter) PMID:15338614
- srb-3: (Nematoda Life Stage, in situ reporter) PMID:15338614
- srb-5: (Nematoda Life Stage, in situ reporter) PMID:15338614
- srd-36: (Nematoda Life Stage, in situ reporter) PMID:15338614
- sre-18 (Serpentine Receptor, class E (Epsilon)): (Nematoda Life Stage, in situ reporter) PMID:15338614
- sre-21 (Serpentine receptor class epsilon-21): (Nematoda Life Stage, in situ reporter) PMID:15338614
- sre-27: (Nematoda Life Stage, in situ reporter) PMID:15338614
- sre-31: (Nematoda Life Stage, in situ reporter) PMID:15338614
- sre-43 (Serpentine Receptor, class E (Epsilon)): (Nematoda Life Stage, in situ reporter) PMID:15338614
- sre-44: (Nematoda Life Stage, in situ reporter) PMID:15338614
- srg-7: (Nematoda Life Stage, in situ reporter) PMID:15338614
- srg-8: (Nematoda Life Stage, in situ reporter) PMID:15338614
- srh-11: (Nematoda Life Stage, in situ reporter) PMID:15338614
- srh-15: (Nematoda Life Stage, in situ reporter) PMID:15338614
- srh-18: (Nematoda Life Stage, in situ reporter) PMID:15338614
- srh-79: (Nematoda Life Stage, in situ reporter) PMID:15338614
- sri-24: (Nematoda Life Stage, in situ reporter) PMID:15338614
- sri-33 (Serpentine Receptor, class I): (Nematoda Life Stage, in situ reporter) PMID:15338614
- sri-34: (Nematoda Life Stage, in situ reporter) PMID:15338614
- srj-24: (Nematoda Life Stage, in situ reporter) PMID:15338614
- srj-45: (Nematoda Life Stage, in situ reporter) PMID:28108553
- srsx-29: (Nematoda Life Stage, in situ reporter) PMID:15338614
- srt-26: (Nematoda Life Stage, in situ reporter) PMID:15338614
- srt-28: (Nematoda Life Stage, in situ reporter) PMID:15338614
- srt-70: (Nematoda Life Stage, in situ reporter) PMID:15338614
- sru-19: (Nematoda Life Stage, in situ reporter) PMID:15338614
- sru-38: (Nematoda Life Stage, in situ reporter) PMID:15338614
- srv-4: (Nematoda Life Stage, in situ reporter) PMID:15338614
- srw-103: (Nematoda Life Stage, in situ reporter) PMID:15338614
- srw-108: (Nematoda Life Stage, in situ reporter) PMID:15338614
- srx-12: (Nematoda Life Stage, in situ reporter) PMID:15338614
- srx-47: (Nematoda Life Stage, in situ reporter) PMID:15338614
- srxa-15: (Nematoda Life Stage, in situ reporter) PMID:15338614
- srxa-7: (Nematoda Life Stage, in situ reporter) PMID:15338614
- srxa-8: (Nematoda Life Stage, in situ reporter) PMID:15338614
- srz-1: (Nematoda Life Stage, in situ reporter) PMID:15338614
- srz-103: (Nematoda Life Stage, in situ reporter) PMID:15338614
- srz-28: (Nematoda Life Stage, in situ reporter) PMID:15338614
- srz-45: (Nematoda Life Stage, in situ reporter) PMID:15338614
- srz-99: (Nematoda Life Stage, in situ reporter) PMID:15338614
- str-163: (Nematoda Life Stage, in situ reporter) PMID:15338614
- str-74: (Nematoda Life Stage, in situ reporter) PMID:28108553
- str-90: (Nematoda Life Stage, in situ reporter) PMID:15338614
- strt-10: (Nematoda Life Stage, in situ reporter) PMID:15338614
- sur-6: (Nematoda Life Stage, in situ reporter) PMID:15338614
- svh-5: (Nematoda Life Stage, in situ reporter) PMID:15338614; (Nematoda Life Stage, in situ reporter) PMID:11175356
- T22D1.3: (Nematoda Life Stage, in situ reporter) PMID:15338614
- tag-10 (DPPIV_N domain-containing protein;Protein TolB;Translocation protein TolB): (Nematoda Life Stage, in situ reporter) PMID:21740898
- tax-2 (Cyclic nucleotide-binding domain-containing protein): (Nematoda Life Stage, in situ reporter) PMID:15338614
- tba-5: (Nematoda Life Stage, in situ reporter) PMID:21642982
- tctn-1: (Nematoda Life Stage, in situ reporter) PMID:26540106
- tmc-1: (Nematoda Life Stage, in situ reporter) PMID:29395910
- tmed-4: (Nematoda Life Stage, in situ reporter) PMID:15338614
- tmem-17 (transmembrane 17 domain-containing protein): (Nematoda Life Stage, in situ reporter) PMID:21740898
- tmem-218: (Nematoda Life Stage, in situ reporter) PMID:26982032
- tmem-231: (Nematoda Life Stage, in situ reporter) PMID:21740898
- trp-2: (Nematoda Life Stage, in situ reporter) PMID:15338614
- tsp-6: (Nematoda Life Stage, in situ reporter) PMID:35334227
- ttbk-3: (Nematoda Life Stage, in situ reporter) PMID:26976437
- ttbk-4: (Nematoda Life Stage, in situ reporter) PMID:26976437
- ttbk-5: (Nematoda Life Stage, in situ reporter) PMID:26976437
- ttbk-6: (Nematoda Life Stage, in situ reporter) PMID:26976437
- ttbk-7: (Nematoda Life Stage, in situ reporter) PMID:26976437
- ttll-11: (Nematoda Life Stage, in situ reporter) PMID:29129530
- tub-1: (Nematoda Life Stage, in situ reporter) PMID:15790967; (Nematoda Life Stage, in situ reporter) PMID:22683808
- ubh-1: (Nematoda Life Stage, in situ reporter) PMID:32371398
- ubh-2: (Nematoda Life Stage, in situ reporter) PMID:32371398
- ubh-3: (Nematoda Life Stage, in situ reporter) PMID:32371398
- uggt-1: (Nematoda Life Stage, in situ reporter) PMID:22073243
- unc-39: (Nematoda Life Stage, in situ reporter) PMID:15282156
- vab-1: (Nematoda Life Stage, in situ reporter) PMID:23979582
- vha-20: (fully-elongated embryo Ce, in situ reporter) PMID:26667573; (3-fold embryo Ce, in situ reporter) PMID:26667573; 3 more
- vms-1: (Nematoda Life Stage, in situ reporter) PMID:21070972
- vps-35: (Nematoda Life Stage, in situ reporter) PMID:17174523
- W09G3.7: (Nematoda Life Stage, in situ reporter) PMID:24098140
- xbx-1: (Nematoda Life Stage, in situ reporter) PMID:22683808
- xbx-3: (Nematoda Life Stage, in situ reporter) PMID:15790967; (Nematoda Life Stage, in situ reporter) PMID:22683808
- xbx-4: (Nematoda Life Stage, in situ reporter) PMID:15790967; (Nematoda Life Stage, in situ reporter) PMID:22683808
- xbx-5: (Nematoda Life Stage, in situ reporter) PMID:15790967; (Nematoda Life Stage, in situ reporter) PMID:22683808
- xbx-6 (Protein lifeguard 1-like): (Nematoda Life Stage, in situ reporter) PMID:22683808
- xbx-9: (Nematoda Life Stage, in situ reporter) PMID:22683808
- Y108G3AL.2: (Nematoda Life Stage, in situ reporter) PMID:15338614
- Y11D7A.8: (Nematoda Life Stage, in situ reporter) PMID:11997343
- Y53G8AM.4: (Nematoda Life Stage, in situ reporter) PMID:21740898
- ZK632.4: (Nematoda Life Stage, in situ reporter) PMID:15338614
- zyg-8: (Nematoda Life Stage, immunohistochemistry) PMID:22956537

Structure: amphid neuron
neuron of the amphid sensillum
Identifier: WBbt:0005394
Parent terms: is a ciliated neuron; part of amphid sensillum
Child terms with annotated genes: amphid process (5); ADF (120); ADL (192); AFD (93); ASE (181); ASG (99); ASH (167); ASI (262); ASJ (144); ASK (177); AWA (93); AWB (112); AWC (161)
